hnpcc
Homo sapiens, Harmonizome dataset GeneRIF Biological Term Annotations

Set type: biological term
Association: gene-biological term associations from literature-supported statements describing functions of genes
Measurement: association by literature curation

Genes (18):
APC, AURKA, BRAF, CA9, CCND1, DNMT3B, FBXW7, GSTM1, HRAS, MDM2, MLH1, MLH3, MSH2, MSH6, MUTYH, PMS2, PTGS2, TP53
